Disease: congenital stromal corneal dystrophy
Species: Danio rerio
Database: Alliance of Genome Resources disease annotations
Description: A stromal dystrophy that is characterized by the presence of bilateral corneal opacities that can be seen at or shortly after birth.
Identifier: DOID:0060445
Synonyms: congenital hereditary stromal dystrophy; congenital hereditary stromal dystrophy of the cornea; congenital stromal dystrophy of the cornea; CSCD; DCN-RELATED CONDITION; decorin-associated congenital stromal corneal dystrophy
Parent terms: is a stromal dystrophy; is a physical disorder
Evidence codes: IEA electronic annotation

Associated genes (1):
- dcn (decorin): implicated via orthology, IEA based on DCN (Hsa), Dcn (Mmu)
